negative regulation of protein binding (GO:0032091)
Drosophila melanogaster, FlyEnrichr library GO Biological Process GeneRIF Predicted zscore

Set type: genes predicted for the term from their co-expression with genes already linked to it

Genes (16):
- Tlk (Tousled-like kinase)
- sstn (stepping stone)
- stwl (stonewall)
- hop (hopscotch)
- hang (hangover)
- nito (spenito)
- Ino80 (INO80 complex subunit)
- ADD1 (ADD domain-containing protein 1)
- Chro (Chromator)
- CoRest (CoRest)
- Nup153 (Nucleoporin 153kD)
- chif (chiffon)
- enok (enoki mushroom)
- H (Hairless)
- Polr2A (RNA polymerase II subunit A)
- Sfmbt (Scm-related gene containing four mbt domains)
